mitotic DNA replication checkpoint signaling
Sus scrofa, Gene Ontology annotations

A signal transduction process that contributes to a mitotic DNA replication checkpoint.

Identifier: GO:0033314
Synonyms: mitotic cell cycle DNA replication checkpoint; mitotic DNA replication checkpoint; S-M checkpoint; S-M DNA replication checkpoint; signal transduction involved in S-M checkpoint
Parent terms: is a DNA replication checkpoint signaling; is a mitotic DNA integrity checkpoint signaling; is a mitotic G2/M transition checkpoint
Aspect: biological process
Evidence codes: IBA biological aspect of ancestor; IEA electronic annotation

Genes annotated directly (7):
- TOPBP1 (DNA topoisomerase II binding protein 1): involved in, IBA
- DONSON (DNA replication fork stabilization factor DONSON): involved in, IEA
- CLSPN (claspin): involved in, IBA; IEA
- NAE1 (NEDD8 activating enzyme E1 subunit 1): involved in, IEA
- ZNF830 (zinc finger protein 830): involved in, IBA; IEA
- TICRR (TOPBP1 interacting checkpoint and replication regulator): involved in, IEA; IBA
- HUS1 (HUS1 checkpoint clamp component): involved in, IBA
